testosterone 16-alpha-hydroxylase activity
Homo sapiens, Gene Ontology annotations

Catalysis of the reaction: O2 + reduced [NADPH--hemoprotein reductase] + testosterone = 16alpha,17beta-dihydroxyandrost-4-en-3-one + H+ + H2O + oxidized [NADPH--hemoprotein reductase].

Identifier: GO:0008390
Parent terms: is a steroid hydroxylase activity; is a oxidoreductase activity, acting on paired donors, with incorporation or reduction of molecular oxygen, reduced flavin or flavoprotein as one donor, and incorporation of one atom of oxygen
Aspect: molecular function
Evidence codes: IDA direct assay; IEA electronic annotation

Genes annotated directly (1):
- CYP2B6 (cytochrome P450 family 2 subfamily B member 6): enables, IDA PMID:21289075; IEA
